GO term: regulation of cell maturation
Species: Bos taurus
Database: Gene Ontology annotations
Description: Any process that modulates the frequency, rate or extent of cell maturation.
Identifier: GO:1903429
Parent terms: is a regulation of cell development
Regulates: regulates cell maturation
Child terms with annotated genes: regulation of neuron maturation (3); regulation of oocyte maturation (4); regulation of sperm capacitation (8); negative regulation of cell maturation (2); positive regulation of cell maturation (15)
Aspect: biological process
Evidence codes: IEA electronic annotation

Genes annotated directly (1):
- KIF14 (kinesin family member 14): involved in, IEA

Further genes annotated to more specific terms (19):
BSP1 CLEC7A WEE2 TMPRSS12 BSP3 LRRK2 SIRT2 MAP3K13 LOC100299268 PIK3C3 PTGS2 INS LOC100847317 EDNRB BSP5 ELSPBP1 LOC522334 ROCK1 BNC1
